alternative mRNA splicing, via spliceosome (GO:0000380)
Homo sapiens, miEAA, GO Annotations indirect mature

microRNAs (341):
hsa-miR-1273h-5p hsa-miR-570-3p hsa-miR-6780a-5p hsa-miR-6745 hsa-miR-23a-3p hsa-miR-26b-5p hsa-miR-422a hsa-miR-34b-3p hsa-miR-10a-3p hsa-miR-6875-3p hsa-miR-15a-3p hsa-miR-548aj-3p hsa-miR-454-5p hsa-miR-8072 hsa-miR-4436b-3p hsa-miR-124-3p hsa-miR-4645-5p hsa-miR-6835-3p hsa-miR-5010-5p hsa-miR-6073 hsa-miR-6879-5p hsa-miR-34a-5p hsa-miR-183-3p hsa-miR-335-3p hsa-miR-9-3p
hsa-miR-4512 hsa-miR-19b-3p hsa-miR-4724-5p hsa-miR-622 hsa-miR-548j-3p hsa-miR-4422 hsa-miR-6514-5p hsa-miR-30a-3p hsa-miR-1303 hsa-miR-192-5p hsa-miR-6776-3p hsa-miR-215-5p hsa-miR-7111-5p hsa-miR-1277-5p hsa-miR-655-5p hsa-miR-500a-5p hsa-miR-92b-3p hsa-miR-3689d hsa-miR-4638-3p hsa-miR-6787-3p hsa-miR-6735-5p hsa-miR-4683 hsa-miR-29b-2-5p hsa-miR-744-3p hsa-miR-27a-3p
hsa-miR-2681-5p hsa-miR-6866-5p hsa-miR-4484 hsa-miR-548ah-3p hsa-miR-3681-3p hsa-miR-888-5p hsa-miR-6799-5p hsa-miR-4794 hsa-miR-25-5p hsa-miR-155-5p hsa-miR-17-5p hsa-miR-130b-3p hsa-miR-6880-5p hsa-miR-583 hsa-miR-6734-3p hsa-miR-25-3p hsa-miR-9-5p hsa-miR-376a-5p hsa-miR-6800-5p hsa-miR-658 hsa-miR-7847-3p hsa-miR-15b-5p hsa-miR-6837-5p hsa-miR-6895-5p hsa-miR-4424
hsa-miR-6823-3p hsa-miR-29a-3p hsa-miR-103a-3p hsa-miR-3941 hsa-miR-4709-3p hsa-miR-548c-3p hsa-miR-424-5p hsa-miR-7113-5p hsa-miR-505-3p hsa-miR-4685-5p hsa-miR-142-5p hsa-miR-149-3p hsa-miR-4768-3p hsa-miR-26a-5p hsa-miR-10a-5p hsa-miR-16-5p hsa-miR-4465 hsa-miR-372-5p hsa-miR-6870-5p hsa-miR-6832-5p hsa-miR-4695-5p hsa-miR-5690 hsa-miR-30a-5p hsa-miR-5698 hsa-miR-4423-5p
hsa-miR-6808-5p hsa-miR-3065-3p hsa-miR-5186 hsa-miR-4433a-3p hsa-miR-7160-5p hsa-miR-6851-5p hsa-miR-5696 hsa-miR-378e hsa-miR-10b-5p hsa-miR-378c hsa-miR-1297 hsa-miR-4525 hsa-miR-766-3p hsa-miR-423-3p hsa-miR-31-3p hsa-miR-3960 hsa-miR-4649-3p hsa-miR-539-3p hsa-miR-519d-3p hsa-miR-4797-3p hsa-miR-4709-5p hsa-miR-654-5p hsa-let-7f-1-3p hsa-miR-6883-3p hsa-miR-608
hsa-miR-6771-3p hsa-miR-7851-3p hsa-miR-30d-3p hsa-miR-1266-3p hsa-miR-20a-5p hsa-let-7a-5p hsa-miR-6499-3p hsa-miR-1296-5p hsa-miR-1827 hsa-miR-1251-3p hsa-miR-4668-3p hsa-miR-590-3p hsa-miR-548bb-3p hsa-miR-128-3p hsa-miR-466 hsa-miR-4659b-3p hsa-miR-4762-5p hsa-miR-6086 hsa-miR-3689c hsa-miR-451b hsa-miR-30e-3p hsa-miR-508-5p hsa-miR-378h hsa-miR-193b-3p hsa-miR-6788-5p
hsa-miR-218-5p hsa-miR-4514 hsa-miR-18a-5p hsa-miR-4537 hsa-miR-33a-3p hsa-miR-484 hsa-miR-552-5p hsa-miR-4433b-5p hsa-miR-483-5p hsa-miR-383-5p hsa-miR-450a-1-3p hsa-miR-338-3p hsa-miR-6508-3p hsa-miR-513a-5p hsa-miR-877-5p hsa-miR-4665-5p hsa-miR-4756-3p hsa-miR-4801 hsa-miR-548z hsa-miR-6501-5p hsa-miR-6134 hsa-miR-548am-3p hsa-miR-93-5p hsa-miR-31-5p hsa-miR-548x-3p
hsa-let-7c-5p hsa-miR-5704 hsa-miR-6513-5p hsa-miR-6893-5p hsa-miR-1275 hsa-miR-6884-5p hsa-miR-107 hsa-miR-513b-3p hsa-miR-3664-3p hsa-miR-548h-3p hsa-miR-3606-5p hsa-miR-7-1-3p hsa-miR-34c-3p hsa-miR-4732-5p hsa-miR-378b hsa-miR-4284 hsa-miR-6715a-3p hsa-miR-3689b-3p hsa-miR-6794-3p hsa-miR-1227-3p hsa-miR-1228-5p hsa-miR-1-3p hsa-miR-421 hsa-miR-125a-5p hsa-miR-8061
hsa-let-7b-5p hsa-miR-183-5p hsa-miR-522-3p hsa-miR-106b-5p hsa-miR-4760-5p hsa-miR-216a-5p hsa-miR-7-5p hsa-miR-377-3p hsa-miR-1250-3p hsa-miR-4452 hsa-miR-4467 hsa-miR-224-3p hsa-miR-508-3p hsa-miR-363-5p hsa-miR-4755-3p hsa-miR-7-2-3p hsa-miR-548ac hsa-miR-5692b hsa-miR-5694 hsa-miR-142-3p hsa-miR-378a-3p hsa-miR-3913-5p hsa-miR-335-5p hsa-miR-1295b-3p hsa-miR-4722-5p
hsa-miR-664a-3p hsa-miR-378f hsa-miR-498-5p hsa-miR-4728-5p hsa-miR-338-5p hsa-miR-145-5p hsa-miR-5697 hsa-miR-431-5p hsa-miR-6838-5p hsa-miR-27b-3p hsa-miR-548aq-3p hsa-miR-4684-5p hsa-miR-193a-5p hsa-miR-548d-3p hsa-miR-6883-5p hsa-miR-7160-3p hsa-miR-548ae-3p hsa-miR-490-3p hsa-miR-195-5p hsa-miR-3675-3p hsa-miR-331-3p hsa-miR-6089 hsa-miR-2114-3p hsa-miR-485-5p hsa-miR-4478
hsa-miR-607 hsa-miR-455-3p hsa-miR-5692c hsa-miR-149-5p hsa-miR-8485 hsa-miR-4632-5p hsa-miR-383-3p hsa-miR-18a-3p hsa-miR-93-3p hsa-miR-887-5p hsa-miR-3129-3p hsa-let-7e-5p hsa-miR-24-3p hsa-miR-4311 hsa-miR-205-5p hsa-miR-92a-3p hsa-miR-664b-3p hsa-miR-190a-3p hsa-miR-625-5p hsa-miR-5583-5p hsa-miR-4651 hsa-miR-3122 hsa-miR-4731-3p hsa-miR-378d hsa-miR-615-3p
hsa-miR-191-5p hsa-miR-186-5p hsa-miR-4252 hsa-miR-133b hsa-miR-3929 hsa-miR-4433a-5p hsa-miR-378i hsa-miR-664a-5p hsa-miR-1255b-2-3p hsa-miR-4717-5p hsa-miR-665 hsa-miR-3667-3p hsa-miR-940 hsa-miR-744-5p hsa-miR-7159-5p hsa-miR-3662 hsa-miR-30c-2-3p hsa-miR-15a-5p hsa-miR-7703 hsa-miR-6782-5p hsa-miR-1229-3p hsa-miR-6507-5p hsa-miR-6792-5p hsa-miR-3613-5p hsa-miR-340-5p
hsa-miR-6779-5p hsa-miR-4802-5p hsa-miR-29b-3p hsa-miR-216b-5p hsa-miR-1292-3p hsa-miR-377-5p hsa-miR-30c-1-3p hsa-miR-4530 hsa-miR-579-3p hsa-miR-532-5p hsa-miR-4781-3p hsa-miR-1276 hsa-miR-6888-5p hsa-miR-5011-5p hsa-miR-6753-5p hsa-miR-4659a-3p hsa-miR-4673 hsa-miR-432-3p hsa-miR-7106-5p hsa-miR-7843-5p hsa-miR-216a-3p hsa-miR-4723-5p hsa-miR-497-5p hsa-miR-550b-2-5p hsa-miR-6516-5p
hsa-miR-4793-3p hsa-miR-4653-3p hsa-miR-510-5p hsa-miR-3689a-3p hsa-miR-4692 hsa-miR-6834-3p hsa-miR-141-3p hsa-miR-20b-5p hsa-miR-6785-5p hsa-miR-4672 hsa-miR-541-3p hsa-miR-5590-3p hsa-miR-545-5p hsa-miR-30b-3p hsa-miR-3674 hsa-miR-1305
